# Al Kaissi syndrome

Organism: Xenopus tropicalis
Source: Alliance of Genome Resources disease annotations
Evidence codes: IEA electronic annotation

An autosomal recessive intellectual developmental disorder characterized by growth retardation, spine malformation, particularly of the cervical spine, dysmorphic facial features, and delayed psychomotor development with moderate to severe intellectual disability that has material basis in homozygous mutation in the CDK10 gene on chromosome 16q24.

Associated genes (1):
- cdk10 (cyclin-dependent kinase 10): implicated via orthology, IEA based on CDK10 (Hsa)

Identifier: DOID:0070738
Synonyms: ALKAS; CDK10-related condition; growth retardation, spine malformation, dysmorphic facies, and developmental delay
Parent terms: is a autosomal recessive intellectual developmental disorder; is a syndrome; is a Growth Disorders; is a Multiple Abnormalities
